# digestive system development (GO:0055123)

Organism: Caenorhabditis elegans
Source: WormEnrichr library GO Biological Process GeneRIF
Set type: genes linked to the term through PubMed papers that mention both

Genes (22):
aak-2, atg-18, cdc-25.2, cebp-1, cnnm-1, cnnm-3, daf-16, elt-2, elt-7, ins-11, lin-23, mdl-1, mml-1, mxl-1, mxl-2, nipi-3, rict-1, skn-1, skr-1, sma-5, vpr-1, wdr-23
